Compound: nalidixic acid
Species: Homo sapiens
Database: DSigDB
Evidence: PubChem bioassay activity

Targets (4):
- BAZ2B (bromodomain adjacent to zinc finger domain 2B): Potency 79.4328 uM
- DRD2 (dopamine receptor D2)
- EHMT2 (euchromatic histone lysine methyltransferase 2): Potency 8.9125 uM
- PLCG1 (phospholipase C gamma 1)
